Organism: Candida albicans SC5314
Source: Gene Ontology annotations
Aspect: molecular function
Evidence codes: IBA biological aspect of ancestor

Genes annotated directly (1):
- CAALFM_C209960WA: enables, IBA

GO term: 3-mercaptopyruvate sulfurtransferase activity
Catalysis of the reaction: 2-oxo-3-sulfanylpropanoate + [thioredoxin]-dithiol = [thioredoxin]-disulfide + hydrogen sulfide + pyruvate + H+. Note that 2-oxo-3-sulfanylpropanoate is also known as 3-mercaptopyruvate.
Identifier: GO:0016784
Synonyms: 3-mercaptopyruvate sulphurtransferase activity; mercaptopyruvate sulfurtransferase activity
Parent terms: is a sulfurtransferase activity
